Organism: Mus musculus
Source: miEAA, miRBase Seed family mature

microRNAs (1):
mmu-miR-6356

microRNA set: CCCCAGA
